# fumarate metabolic process

Organism: Aspergillus nidulans FGSC A4
Source: Gene Ontology annotations
Aspect: biological process
Evidence codes: IBA biological aspect of ancestor; IEA electronic annotation

The chemical reactions and pathways involving fumarate, the anion of trans-1,2-ethenedicarboxylic acid, the diastereoisomer of maleate. It is a key intermediate in metabolism and is formed in the TCA cycle from succinate and converted into malate.

Genes annotated directly (1):
- ANIA_08707 (fumarase FUM1): involved in, IBA; IEA

Identifier: GO:0006106
Synonyms: fumarate metabolism
Parent terms: is a dicarboxylic acid metabolic process
